Organism: Homo sapiens
Source: Probes & Drugs

Targets (9):
- PDF (peptide deformylase, mitochondrial): inhibitor
- ALAD (aminolevulinate dehydratase): inhibitor
- TMP1: inhibitor
- CA2 (carbonic anhydrase 2): inhibitor
- CDC25B (cell division cycle 25B): inhibitor
- ADSS2 (adenylosuccinate synthase 2): inhibitor
- FGF2 (fibroblast growth factor 2): inhibitor
- SERPINA1 (serpin family A member 1): inhibitor
- GLO1 (glyoxalase I): inhibitor

Compound: Mercaptoethanol
